microRNA set: hydrolase activity, hydrolyzing O-glycosyl compounds (GO:0004553)
Species: Homo sapiens
Database: miEAA, GO Annotations indirect mature

microRNAs (15):
hsa-miR-10a-5p, hsa-miR-629-3p, hsa-miR-130b-5p, hsa-miR-136-5p, hsa-miR-607, hsa-miR-4766-5p, hsa-miR-6884-3p, hsa-miR-515-5p, hsa-miR-3606-3p, hsa-miR-513c-3p, hsa-miR-3671, hsa-miR-519e-5p, hsa-miR-16-5p, hsa-miR-1229-3p, hsa-miR-513a-3p
